Organism: Homo sapiens
Source: miEAA, miRTarBase mature

microRNAs (5):
hsa-miR-449b-3p hsa-miR-4668-5p hsa-miR-3613-3p hsa-miR-10a-5p hsa-miR-375-3p

microRNA set: DLG4
